Organism: Bos taurus
Source: Gene Ontology annotations
Aspect: biological process
Evidence codes: IEA electronic annotation; ISS sequence or structural similarity

Genes annotated directly (4):
- ACOT8 (acyl-CoA thioesterase 8): involved in, IEA
- MESD (mesoderm development LRP chaperone): involved in, IEA
- MEST (mesoderm specific transcript): involved in, ISS
- MGAT4D (MGAT4 family member D): involved in, IEA

Further genes annotated to more specific terms (3):
- ADAM10 (ADAM metallopeptidase domain 10)
- ITM2B (integral membrane protein 2B)
- ITM2C (integral membrane protein 2C)

GO term: negative regulation of glycoprotein biosynthetic process
Any process that decreases the rate, frequency, or extent of the chemical reactions and pathways resulting in the formation of a glycoprotein, a protein that contains covalently bound glycose (i.e. monosaccharide) residues; the glycose occurs most commonly as oligosaccharide or fairly small polysaccharide but occasionally as monosaccharide.
Identifier: GO:0010561
Parent terms: is a negative regulation of macromolecule biosynthetic process; is a regulation of glycoprotein biosynthetic process; is a negative regulation of glycoprotein metabolic process
Regulates: negatively regulates glycoprotein biosynthetic process
Child terms with annotated genes: negative regulation of amyloid precursor protein biosynthetic process (3)
